# thyroid dyshormonogenesis 4

Organism: Xenopus tropicalis
Source: Alliance of Genome Resources disease annotations
Evidence codes: IEA electronic annotation

A familial thyroid dyshormonogenesis that has material basis in homozygous or compound heterozygous mutation in IYD on chromosome 6q25.1.

Associated genes (1):
- iyd (iodotyrosine deiodinase): implicated via orthology, IEA based on IYD (Hsa)

Identifier: DOID:0112188
Synonyms: congenital hypothyroidism due to dyshormonogenesis 4; deiodinase deficiency; genetic defect in thyroid hormonogenesis 4; iodotyrosine dehalogenase deficiency; IODOTYROSINE DEIODINATION DEFECT; IYD-related condition
Parent terms: is a autosomal recessive disease; is a familial thyroid dyshormonogenesis
